Organism: Homo sapiens
Source: ChEA3 tissue library, lymphatic
Content: genes co-expressed with the factor in samples of this tissue

Co-expressed genes (300):
RCAN3, IK, IDS, RAP2C, CHTOP, RPL23AP1, TARDBP, RPS10, PCBP1, SVIL2P, NOB1, CTDNEP1, BET1L, C10orf143, GPS2, ZSCAN32, R3HDM2, HNRNPA1L2, ZRANB1, NBDY, ZC3H6, DCP1A, TMF1, MDC1, STK4,
PAIP2, PIGBOS1, ZBTB35, IGKJ1, LRRC37B, RPP38, TAF1, TMEM191A, LINC01347, ZFP90, RP13-726E6.2, SNAPC5, XPC, CSNK1G1, EAF1, BAHD1, DET1, AC245100.1, POLR1HASP, RP11-763B22.3, FAM149B1, AC007875.2, MRPS31P5, CHMP4A, TZMP1,
TMEM265, ZNF232, ZNF550, TAB3, AMMECR1L, BTNL10P, ZCCHC18, RPS4Y1, TRGV2, ANKRD20A5P, POLR1H, RP11-89K11.1, LRRC37BP1, YPEL3, RBM4B, RBM5, KCTD11, LMLN, RP11-108M9.5, RP11-274B21.2, RP1-283E3.4, RP11-274B21.13, WDR89, ZNF80, RP11-423H2.1,
AC005154.7, BANP, EIF4ENIF1, MED4, HCG22, PPP3CC, PA2G4, TMEM260, ERVK3-1, VPS11, PPP1R2, MDP1, RP3-465N24.5, ZNF345, CREB1, THUMPD3, HEATR4, RP11-113C12.4, CCDC192, RP11-894J14.5, HCG27, ARIH2, LASP1NB, MRPS31P4, EEF1D,
RP11-384K6.6, GFOD3P, ZC3H10, NOL12, NT5C1B, RFPL3S, CD99P1, RP11-574K11.31, CD48, CLUHP3, IDO1, MICE, SERGEF, MRPL35P3, CH17-472G23.2, CYP4F35P, OBI1, OR7E126P, FUT4, TRPC5OS, SRP54-AS1, AC241585.1, PPP1R2P1, AC009120.3, AP4B1,
BMS1, PDPR, TRGV1, RP11-128B16.5, C6orf47, TPRG1, MATN1, AGAP7P, RP11-141C7.2, NUPR2, CTD-2575K13.6, FOXK2, AC010547.9, OR7E47P, RP11-123K3.4, AC004381.8, FAM231D, DENND6A, RP11-402G3.5, RPL23AP53, AGAP4, GS1-259H13.13, AC096579.13, ABTB3, RIOX1,
ENPP7P1, ANKRD18CP, BMS1P4, ZNF383, ZNF154, TRAC, INCA1, AC005779.2, RP3-461F17.3, WEE2, PPP1R2B, HMGB3P20, CTD-2313N18.7, CXorf51B, TSSK1B, GTF2IP12, RAB3A, RP11-295P9.13, TMEM191C, C16orf82, KIAA1191, RP11-15H20.8, FAM238A, RP11-402G3.3, RPL23AP87,
STAM, ADAM20P1, XX-FW81066F1.2, RP11-249L12.1, DEFB109D, HSFY2, GARIN4, RP5-937E21.8, RP11-505K9.4, CHFR, RFX4, C2orf92, WASHC2FP, GPN1, POLR1E, FAM110A, PARGP1, CTD-2666L21.1, TUBA3C, RP11-382B18.5, RP11-1223D19.2, RP1-302G2.5, XXBAC-BPG32J3.20, CST13P, SMURF2P1,
PCBP2P1, ALX3, RP11-50E11.2, RP11-303G3.6, RP11-343C2.7, SPNS1, CATSPERZ, RPS21P4, PFN1P4, RP11-756A22.7, H2BC1, CSNK2A1, AF011889.5, RP11-453E17.3, TDH, ZNF705EP, FER1L5, SUGT1P1, ACYP2, CSPG4P5, STRIP1, ALG1L2, FADD, SMIM2, RP11-206L10.8,
TEX21P, DGUOK, RP11-885B4.2, TRGV4, CCDC200, BBOF1, OR7E38P, ZNF761, MON1B, MT1XP1, PRM2, AC016582.2, RP1-172N19.1, USP3, RP11-84A14.6, CCDC180, DNAAF4, RP3-511B24.5, RAB28P5, GPR79P, ZNF337, RCN1P2, RP11-23J9.6, RP11-392E22.5, WASHC2EP,
CASP8AP2, RNY4P13, RP11-55J15.2, RNASE3, NR2E3, OVCA2, CTD-2547E10.6, RP11-495P10.10, PDZK1P1, PGBD4P3, LA16C-306E5.2, RPL23AP34, MIPEPP3, DNAJB13, RP11-690I21.3, CCDC179, CCDC196, RP11-111F5.5, AC092651.1, API5, PPP1R9B, RP11-6L6.2, RRN3P1, FAM236A, ZNF518A,
E2F4, BMS1P7, GLUD1P2, RP11-27I1.4, RP11-262H14.11, PAGE2B, MRPS31, LINC00680, RP11-343C2.9, FIGNL2, CDK3, DEFB109B, RP11-43F13.1, PFN1P3, RP11-23J9.7, AC093642.5, TPTE, FAM90A2P, DRC11, LINC00674, SUGT1P3, RP11-73B2.6, SDHAP1, NBPF5P, CCL27

Transcription factor: MAX (MYC associated transcriptional regulator X)
